PMC2696566__F1
Homo sapiens, Harmonizome dataset PFOCR Pathway Figure Associations 2024

Synergistic combinations of signaling pathway inhibitors: Mechanisms for improved cancer therapy (Pathway Figure Optical Character Recognition, )

Study: PMC2696566
Link: https://pfocr.wikipathways.org/figures/PMC2696566__F1.html
Set type: pathway
Association: protein-pathway associations extracted from figures in published literature
Measurement: association by literature curation

Genes (12):
AKT2, ATF2, CDC42, HRAS, IGF1R, IRS1, MEF2C, MTOR, PDK1, PTEN, RHO, SRC
